# antioxidant activity

Organism: Bos taurus
Source: Gene Ontology annotations
Aspect: molecular function
Evidence codes: IBA biological aspect of ancestor; IEA electronic annotation; ISS sequence or structural similarity

Inhibition of the reactions brought about by dioxygen (O2) or peroxides. Usually the antioxidant is effective because it can itself be more easily oxidized than the substance protected. The term is often applied to components that can trap free radicals, thereby breaking the chain reaction that normally leads to extensive biological damage.

Genes annotated directly (2):
- AMBP (alpha-1-microglobulin/bikunin precursor): enables, ISS
- PRXL2A (peroxiredoxin like 2A): enables, IEA; IBA

Genes annotated directly: enables, IEA (12):
UBIAD1, APOA4, PRDX4, APOE, FABP1, PRDX1, PRDX6, TP53INP1, CYGB, A0ABI0P1I9, PRDX2, PRDX3

Further genes annotated to more specific terms (46):
A0AAA9S7P6, A0AAA9TM82, ALOX5AP, CAT, CLIC1, CP, DUOX1, DUOX2, F1MNQ4, GPX1, GPX2, GPX3, GPX4, GPX5, GPX7, GPX8, GSR, GSTA1, GSTK1, GSTO2, LOC783879, LOC785216, LPO, LTC4S, MB,
MGST1, MGST2, MGST3, MPO, NXN, PARK7, PRDX5, PTGES, PTGS1, PTGS2, PXDN, SELENOT, SESN2, SOD1, SOD2, SOD3, SRXN1, TPO, TXNRD1, TXNRD2, TXNRD3

Identifier: GO:0016209
Parent terms: is a molecular_function
Child terms with annotated genes: glutathione-disulfide reductase (NADPH) activity (1); peroxidase activity (39); superoxide dismutase activity (5); thioredoxin-disulfide reductase (NADPH) activity (5); sulfiredoxin activity (1); glutathione dehydrogenase (ascorbate) activity (3)
